PMC7654041-12943 2020 1268 MOESM13 ESM.xls-down C Vs N-Unnamed 12
Homo sapiens, Enrichr library Rummagene signatures

Study: PMC7654041
Set type: gene sets mined from supplementary tables of open-access papers
Resource: https://rummagene.com/

Labelled down (185):
ELMO1, NDUFA10, PPP6R3, PTK2, HSDL2, TBCD, HEATR5A, HPS5, FTO, CDK14, ATP8B1, SLC22A3, SLC37A3, ZNF516, SLC35D2, NANS, RNF19B, MAD1L1, ESF1, PDS5A, ACER2, PTGR1, AK9, PSEN1, RUNX1T1,
ARHGEF28, PPP4R3A, DENND1B, ELF2, SCLT1, MROH1, EIF4G3, SRBD1, CGNL1, CEMIP2, RHBDD1, PRDM2, DOCK1, BOC, SERPINE2, HPCAL1, TJP1, TBCK, LRP6, SEC23IP, IQGAP1, WDPCP, COBLL1, IL21R, RAVER2,
STK38, BPTF, EPS15, BACE2, OGDH, NAA15, LMF1, HERC1, MED13, ENGASE, ST6GAL1, SIPA1L3, PHKG1, UBAP2L, ITGA7, TBC1D14, PTPRM, SYNRG, MVP, CEP85L, MAP3K5, FAM228B, ZFYVE28, SMAD2, GOLGA1,
FCHO2, IRF4, CTNNA1, ANKRD12, SOS2, TCF25, MRS2, DHDDS, NPAS2, FUT8, RIN2, CCDC9, VPS13A, TMCC1, CSNK1G3, TBC1D22A, DENND4A, CRIM1, IBTK, CAPRIN1, DIPK2A, CHD9, ZC3H7B, SETBP1, VPS13D,
SCMH1, HECTD4, PAPSS1, PICALM, HOOK3, USP9Y, GLE1, RBM25, SMC1A, OSBPL9, ADAM10, CTBP2, USP54, PLPP1, LMAN2L, RB1CC1, TASP1, NMRAL1, WLS, GALNT17, QKI, AKAP13, SLC60A2, SFI1, SPEG,
RBBP8, SNX5, NOD1, UGGT2, PLXNB1, PTPN22, MARK4, CTBP1, ICE2, FAT3, TULP4, ETS1, NSD2, PRRC2C, DYNC1H1, MAPK9, CDK8, YPEL1, LMBRD2, MYO1E, ATG7, PITRM1, WDR27, PRR12, KRABD5,
ATP9A, PHLDB2, APP, PCM1, ATXN7, UBP1, EIF4ENIF1, PRIM1, ANKRD13C, NOM1, ATOSA, ATP8A1, MAPK8, DHX8, HECTD1, RBM6, PRSS12, BIRC6, CHSY1, DEF6, KLHL24, HUWE1, GOLIM4, DCAF7, UNC13B,
DDX17, NUCB1, EPB41L2, ZC3H14, APBB2, PIP4K2A, LIFR, MAPK1, PHF20L1, ITGAL
